Organism: Homo sapiens
Source: GeneSigDB
Tissue: Lung
Study organism: Human
Platform: miRNA Array
Source paper: PMID 20068076, Table41

Genes (5):
- MIR191 (microRNA 191)
- MIR25 (microRNA 25)
- MIR34A (microRNA 34a)
- MIR34C (microRNA 34c)
- MIRLET7E (microRNA let-7e)

Signature: Lung_Landi10_10genes
Table 4. Association of miR expression with survival of SQ for the five miRs included in the risk prediction model
